SLC17A5
Homo sapiens, Harmonizome dataset Pathway Commons Protein-Protein Interactions

solute carrier family 17 (acidic sugar transporter), member 5. This gene encodes a membrane transporter that exports free sialic acids that have been cleaved off of cell surface lipids and proteins from lysosomes. Mutations in this gene cause sialic acid storage diseases, including infantile sialic acid storage disorder and and Salla disease, an adult form. [provided by RefSeq, Jul 2008] (NCBI Entrez Gene Database, 26503)

Link: http://www.ncbi.nlm.nih.gov/gene/26503
Set type: interacting protein
Association: protein-protein associations from low-throughput or high-throughput protein-protein interaction data
Measurement: association by data aggregation

Genes (3):
UBC, APP, HNF4A
